Organism: Mus musculus
Source: DoRothEA
Confidence scale: A (highest, curated) to E (lowest, predicted from motifs or co-expression)

Confidence B, negative mode of regulation (1):
Socs3

Confidence B, positive mode of regulation (9):
- Ccnd2 (cyclin D2)
- Ifng (interferon gamma)
- Il2ra (interleukin 2 receptor, alpha chain)
- Irf1 (interferon regulatory factor 1)
- Myc (Myc proto-oncogene, bHLH transcription factor)
- Pim1 (Pim1, proto-oncogene, serine/threonine kinase)
- Prf1 (perforin 1 (pore forming protein))
- S100a4 (S100 calcium binding protein A4)
- Tbx21 (T-box 21)

Transcription factor: Stat4 (signal transducer and activator of transcription 4)
